# SRSF2

Organism: Homo sapiens
Source: miEAA, miRTarBase mature

microRNAs (110):
- hsa-let-7a-5p
- hsa-let-7e-5p
- hsa-miR-106a-5p
- hsa-miR-106b-5p
- hsa-miR-10b-3p
- hsa-miR-1208
- hsa-miR-1264
- hsa-miR-1304-3p
- hsa-miR-130a-3p
- hsa-miR-130b-3p
- hsa-miR-134-5p
- hsa-miR-1468-5p
- hsa-miR-148a-5p
- hsa-miR-153-5p
- hsa-miR-1538
- hsa-miR-155-5p
- hsa-miR-17-5p
- hsa-miR-183-5p
- hsa-miR-186-5p
- hsa-miR-187-5p
- hsa-miR-193a-3p
- hsa-miR-20a-5p
- hsa-miR-20b-5p
- hsa-miR-221-3p
- hsa-miR-222-3p
- hsa-miR-2355-5p
- hsa-miR-2909
- hsa-miR-29b-2-5p
- hsa-miR-301a-3p
- hsa-miR-301b-3p
- hsa-miR-30a-3p
- hsa-miR-30d-3p
- hsa-miR-30e-3p
- hsa-miR-3118
- hsa-miR-3130-3p
- hsa-miR-3161
- hsa-miR-34b-5p
- hsa-miR-34c-5p
- hsa-miR-3609
- hsa-miR-3613-3p
- hsa-miR-3622a-3p
- hsa-miR-3622b-3p
- hsa-miR-3666
- hsa-miR-3668
- hsa-miR-3679-3p
- hsa-miR-3691-3p
- hsa-miR-376a-2-5p
- hsa-miR-383-5p
- hsa-miR-3922-5p
- hsa-miR-3935
- hsa-miR-4261
- hsa-miR-4269
- hsa-miR-4278
- hsa-miR-4295
- hsa-miR-4328
- hsa-miR-4446-5p
- hsa-miR-4496
- hsa-miR-4514
- hsa-miR-454-3p
- hsa-miR-4666a-5p
- hsa-miR-4671-3p
- hsa-miR-4692
- hsa-miR-4708-3p
- hsa-miR-4717-3p
- hsa-miR-4724-3p
- hsa-miR-4731-3p
- hsa-miR-4742-5p
- hsa-miR-4745-3p
- hsa-miR-4747-3p
- hsa-miR-4772-5p
- hsa-miR-4793-3p
- hsa-miR-4796-3p
- hsa-miR-4801
- hsa-miR-485-3p
- hsa-miR-500a-5p
- hsa-miR-501-5p
- hsa-miR-519a-3p
- hsa-miR-519b-3p
- hsa-miR-519c-3p
- hsa-miR-519d-3p
- hsa-miR-526b-3p
- hsa-miR-539-3p
- hsa-miR-548ah-5p
- hsa-miR-548c-3p
- hsa-miR-548v
- hsa-miR-551b-5p
- hsa-miR-5589-3p
- hsa-miR-570-3p
- hsa-miR-599
- hsa-miR-607
- hsa-miR-6080
- hsa-miR-6083
- hsa-miR-627-3p
- hsa-miR-6512-5p
- hsa-miR-668-5p
- hsa-miR-6715b-5p
- hsa-miR-6720-3p
- hsa-miR-6746-5p
- hsa-miR-675-3p
- hsa-miR-6757-3p
- hsa-miR-6760-3p
- hsa-miR-6765-3p
- hsa-miR-6771-5p
- hsa-miR-6789-5p
- hsa-miR-6793-3p
- hsa-miR-6824-5p
- hsa-miR-6878-5p
- hsa-miR-885-5p
- hsa-miR-888-5p
- hsa-miR-93-5p
